Dent disease
Caenorhabditis elegans, Alliance of Genome Resources disease annotations

A renal tubular transport disease that is characterized by tubular proteinuria, hypercalciuria, calcium nephrolithiasis, nephrocalcinosis and chronic kidney failure.

Identifier: DOID:0050699
Synonyms: Dent's disease; X-linked hypercalciuric nephrocalcinosis
Parent terms: is a X-linked recessive disease; is a renal tubular transport disease; is a nephrolithiasis
Child terms with annotated genes: Dent disease 1 (1); Dent disease 2 (1); low molecular weight proteinuria with hypercalciuric nephrocalcinosis (1)
Evidence codes: IEA electronic annotation

Associated genes (1):
- clh-5 (Chloride channel protein): implicated via orthology, IEA based on Clcn5 (Mmu), GEF1 (Sce)

Further genes annotated to more specific terms (1):
ocrl-1
